# serotonergic SE3 neuron

Organism: Drosophila melanogaster
Source: Alliance of Genome Resources curated wild-type expression

Serotonergic neuron of the third cluster of serotonergic neurons of the subesophageal zone.

Genes expressed here (1):
- SerT (Serotonin transporter): (adult stage, in situ reporter) PMID:29321732

Further genes annotated to more specific terms (2):
ple, Trhn

Identifier: FBbt:00001982
Synonyms: serotonergic subesophageal ganglion neuron 3; serotonergic subesophageal ganglion SE neuron 3
Parent terms: is a gnathal ganglion neuron; is a serotonergic SE neuron
Child terms with annotated genes: larval serotonergic SE3 neuron (2); adult serotonergic SEM neuron (2)
